# signaling receptor regulator activity

Organism: Danio rerio
Source: Gene Ontology annotations
Aspect: molecular function
Evidence codes: IBA biological aspect of ancestor; IMP mutant phenotype

Binds to and modulates the activity of a receptor.

Genes annotated directly (3):
- mrap2a (melanocortin 2 receptor accessory protein 2a): enables, IBA
- prrt1 (proline-rich transmembrane protein 1): enables, IBA
- mrap2b (melanocortin 2 receptor accessory protein 2b): enables, IMP PMID:23869017; IBA

Further genes annotated to more specific terms (255):
adm2b, adma, admb, admp, agrn, agrp, alkal1, alkal2b, angptl8, apela, apln, artna, bmp10l, bmp7b, bmp8a, btc, c1qtnf12, c1qtnf2, c1qtnf9, calca, cart1, cart3, ccka, ccl19a.2, ccl19b,
ccl20a.4, ccl20l, ccl25a, ccl25b, ccl27a, ccl32b.3, ccl33.2, ccl33.3, ccl34b.1, ccl34b.4, ccl34b.8, ccl36.1, ccl38.1, ccl38a.3, ccl38a.4, ccl38a.5, ccl39.2, ccl39.6, cd276, cd40lg, clcf1, cntf, csf3a, cxcl-c13b, cxcl11.1,
cxcl11.3, cxcl11.4, cxcl11.6, cxcl11.7, cxcl11.8, cxcl13, cxcl18a.1, cxcl8a, cxcl8b.1, cxl34c, dhh, dkk1a, edn2, efna5b, egfl6, emilin1a, epgn, epoa, epob, fam3c, fgf11b, fgf12a, fgf12b, fgf13a, fgf13b,
fgf16, fgf17, fgf19, fgf1a, fgf3, fgf8a, fgf8b, fshb, gal, gall, gcga, gcgb, gdf10a, gdf10b, gdf15, gdf2, gdf3, gdf5, gdf6a, gdf6b, gdf7, gdnfa, gdnfb, gnrh3, gphb5,
grem1b, grp, hamp, hhla2a.1, hhla2b.1, hhla2b.2, ifng1r, ifnu, igf1, igf3, igldcp, il10, il11a, il11b, il16, il17a/f1, il17a/f2, il17c, il17d, il1b, il20, inha, ins, insb, insl5b,
izumo1, jag1a, kazald3, lepa, lepb, lhb, lrpap1, lypd6, lypd6b, metrn, metrnla, metrnlb, mmrn2a, mstnb, muc5.2, nampt1, nampt2, nbl1, ndp, ngfa, ngfb, nmba, nppa, nppb, nppc,
npy, nrg1, nrg3a, nrtn, ntf3, ntf4, nts, odam, osgin2, oxt, pdgfaa, pdgfba, pdgfbb, pdgfc, pdgfd, penka, pgfa, pgfb, pnoca, pomcb, prlh2, pth2, pth4, pyya, pyyb,
rabep1, rabep2, rln3b, sema3aa, sema3ab, sema3b, sema3c, sema3d, sema3e, sema4aa, sema4ab, sema4d, sema4e, sema4f, sema4gb, sema5a, sema5ba, sema6cb, sema6d, sema7a, si:ch1073-184j22.1, si:ch211-113g11.6, si:ch211-158d24.4, si:ch211-191i18.4, si:ch211-202p1.5,
si:ch73-226l13.2, si:dkey-15j16.3, si:dkey-175g6.2, si:dkey-192g7.3, si:dkey-49n23.1, si:dkey-92i15.4, si:dkeyp-77h1.4, smtlb, spaw, spx, sst1.1, sst1.2, sst5, sst6.1, sst6.2, stc2b, tafa3a, tafa3b, tafa4a, tafa5a, tgfa, tgfb1b, tgfb3, tgfb5, thpo,
tmem35a, tnfb, tnfsf11, tnfsf13, tnfsf14b, trh, ttr, ucn1, vegfaa, vegfab, vegfba, vgf, vip, vipb, vtcn1, wfikkn1, wnt1, wnt10a, wnt10b, wnt11f2, wnt16, wnt2, wnt4, wnt5b, wnt6a,
wnt6b, wnt7ab, wnt7ba, wnt8a, zmp:0000001127

Identifier: GO:0030545
Parent terms: is a molecular function regulator activity
Child terms with annotated genes: signaling receptor activator activity (249); signaling receptor inhibitor activity (4); neurotransmitter receptor regulator activity (3)
